Organism: Homo sapiens
Source: Enrichr library DisGeNET
Set type: genes associated with a disease
Resource: https://www.disgenet.org

Genes (98):
- ACTB (actin beta)
- ACTG1 (actin gamma 1)
- ADGRG1 (adhesion G protein-coupled receptor G1)
- AGER (advanced glycosylation end-product specific receptor)
- AKT1 (AKT serine/threonine kinase 1)
- AKT3 (AKT serine/threonine kinase 3)
- ARFGEF2 (ARF guanine nucleotide exchange factor 2)
- ARX (aristaless related homeobox)
- ASPM (assembly factor for spindle microtubules)
- B3GALNT2 (beta-1,3-N-acetylgalactosaminyltransferase 2)
- B4GAT1 (beta-1,4-glucuronyltransferase 1)
- BAX (BCL2 associated X, apoptosis regulator)
- BCL2 (BCL2 apoptosis regulator)
- BCL2L1 (BCL2 like 1)
- CBR1 (carbonyl reductase 1)
- CCNA2 (cyclin A2)
- CCNB1 (cyclin B1)
- CCND2 (cyclin D2)
- CDK1 (cyclin dependent kinase 1)
- CDK13 (cyclin dependent kinase 13)
- CNTNAP2 (contactin associated protein 2)
- CRPPA (CDP-L-ribitol pyrophosphorylase A)
- CSNK2A1 (casein kinase 2 alpha 1)
- DAG1 (dystroglycan 1)
- DCX (doublecortin)
- DLGAP2 (DLG associated protein 2)
- DYNC1H1 (dynein cytoplasmic 1 heavy chain 1)
- EOMES (eomesodermin)
- ERMARD (ER membrane associated RNA degradation)
- FKRP (fukutin related protein)
- FKTN (fukutin)
- FLNA (filamin A)
- FOXG1 (forkhead box G1)
- GMPPB (GDP-mannose pyrophosphorylase B)
- GPSM2 (G protein signaling modulator 2)
- GRIN1 (glutamate ionotropic receptor NMDA type subunit 1)
- GRIN2B (glutamate ionotropic receptor NMDA type subunit 2B)
- HMGB1 (high mobility group box 1)
- HRAS (HRas proto-oncogene, GTPase)
- KATNB1 (katanin regulatory subunit B1)
- KIF2A (kinesin family member 2A)
- KIF5C (kinesin family member 5C)
- KIFBP (kinesin family binding protein)
- LAMB1 (laminin subunit beta 1)
- LAMC3 (laminin subunit gamma 3)
- LARGE1 (LARGE xylosyl- and glucuronyltransferase 1)
- MLYCD (malonyl-CoA decarboxylase)
- MOK (MOK protein kinase)
- MTOR (mechanistic target of rapamycin kinase)
- NDE1 (nudE neurodevelopment protein 1)
- NDST1 (N-deacetylase and N-sulfotransferase 1)
- NEDD4L (NEDD4 like E3 ubiquitin protein ligase)
- OCLN (occludin)
- OSGEP (O-sialoglycoprotein endopeptidase)
- PAFAH1B1 (platelet activating factor acetylhydrolase 1b regulatory subunit 1)
- PEX1 (peroxisomal biogenesis factor 1)
- PEX10 (peroxisomal biogenesis factor 10)
- PEX11A (peroxisomal biogenesis factor 11 alpha)
- PEX11B (peroxisomal biogenesis factor 11 beta)
- PEX12 (peroxisomal biogenesis factor 12)
- PEX13 (peroxisomal biogenesis factor 13)
- PEX14 (peroxisomal biogenesis factor 14)
- PEX16 (peroxisomal biogenesis factor 16)
- PEX19 (peroxisomal biogenesis factor 19)
- PEX26 (peroxisomal biogenesis factor 26)
- PEX3 (peroxisomal biogenesis factor 3)
- PEX5 (peroxisomal biogenesis factor 5)
- PEX6 (peroxisomal biogenesis factor 6)
- PEX7 (peroxisomal biogenesis factor 7)
- PIK3CA (phosphatidylinositol-4,5-bisphosphate 3-kinase catalytic subunit alpha)
- PIK3CB (phosphatidylinositol-4,5-bisphosphate 3-kinase catalytic subunit beta)
- PIK3CD (phosphatidylinositol-4,5-bisphosphate 3-kinase catalytic subunit delta)
- PIK3CG (phosphatidylinositol-4,5-bisphosphate 3-kinase catalytic subunit gamma)
- PIK3R2 (phosphoinositide-3-kinase regulatory subunit 2)
- POMGNT1 (protein O-linked mannose N-acetylglucosaminyltransferase 1 (beta 1,2-))
- POMGNT2 (protein O-linked mannose N-acetylglucosaminyltransferase 2 (beta 1,4-))
- POMK (protein O-mannose kinase)
- POMT1 (protein O-mannosyltransferase 1)
- POMT2 (protein O-mannosyltransferase 2)
- RELN (reelin)
- RTTN (rotatin)
- SCN1A (sodium voltage-gated channel alpha subunit 1)
- SLC1A1 (solute carrier family 1 member 1)
- SLC3A2 (solute carrier family 3 member 2)
- SMO (smoothened, frizzled class receptor)
- TNFRSF19 (TNF receptor superfamily member 19)
- TP53 (tumor protein p53)
- TSC1 (TSC complex subunit 1)
- TSC2 (TSC complex subunit 2)
- TUBA1A (tubulin alpha 1a)
- TUBA8 (tubulin alpha 8)
- TUBB (tubulin beta class I)
- TUBB2A (tubulin beta 2A class IIa)
- TUBB2B (tubulin beta 2B class IIb)
- TUBB3 (tubulin beta 3 class III)
- TUBB4A (tubulin beta 4A class IVa)
- TUBG1 (tubulin gamma 1)
- WDR62 (WD repeat domain 62)

Set: Malformations of Cortical Development
